Phenotype: abnormal mylohyoid muscle morphology
Species: Mus musculus
Database: Mouse Genome Informatics, Mammalian Phenotype annotations of single-gene genotypes
Description: any structural anomaly of the flat and triangular paired muscle that runs from the mandible to the hyoid bone forming the muscular floor of the oral cavity of the mouth; it is a suprahyoid muscle derived from the first pharyngeal arch that is situated immediately superior to the anterior belly of the digastric muscle
Identifier: MP:0030148
Parent terms: is a abnormal suprahyoid muscle morphology

Genes whose perturbation gives this phenotype (1):
- Dlx5 (distal-less homeobox 5): Dlx5<tm1Jlr>/Dlx5<tm1Jlr> PMID:10433912
